microRNA set: microtubule depolymerization (GO:0007019)
Species: Mus musculus
Database: miEAA, GO Annotations indirect mature

microRNAs (24):
mmu-miR-124-3p, mmu-miR-425-5p, mmu-miR-9-5p, mmu-miR-10b-5p, mmu-miR-1934-5p, mmu-miR-190a-5p, mmu-miR-344e-3p, mmu-miR-339-5p, mmu-miR-3082-5p, mmu-miR-223-3p, mmu-miR-7b-5p, mmu-miR-26a-5p, mmu-miR-1195, mmu-miR-340-5p, mmu-miR-3089-5p, mmu-miR-30e-5p, mmu-miR-344d-3p, mmu-miR-143-5p, mmu-miR-876-5p, mmu-miR-706, mmu-miR-669f-3p, mmu-miR-10a-5p, mmu-miR-410-3p, mmu-miR-1199-5p
